Disease: autosomal recessive distal hereditary motor neuronopathy 6
Species: Xenopus laevis
Database: Alliance of Genome Resources disease annotations
Description: An autosomal recessive distal hereditary motor neuronopathy characterized by onset of distal muscle weakness in early infancy and that has material basis in homozygous mutation in the REEP1 gene on chromosome 2p11.
Identifier: DOID:0081425
Synonyms: distal hereditary motor neuropathy, autosomal recessive 6; distal spinal muscular atrophy, autosomal recessive, 6; Distal Spinal Muscular Atrophy Type 6; DSMA6; HMNR6
Parent terms: is a autosomal recessive distal hereditary motor neuronopathy
Evidence codes: IEA electronic annotation

Associated genes (2):
- reep1.L (receptor accessory protein 1 L homeolog): implicated via orthology, IEA based on REEP1 (Hsa)
- reep1.S (receptor accessory protein 1 S homeolog): implicated via orthology, IEA based on REEP1 (Hsa)
